# formyltetrahydrofolate dehydrogenase activity (GO:0016155)

Organism: Mus musculus
Source: miEAA, GO Annotations indirect mature

microRNAs (7):
- mmu-miR-466f-3p
- mmu-miR-669c-3p
- mmu-miR-467f
- mmu-miR-466q
- mmu-miR-3110-3p
- mmu-miR-6974-3p
- mmu-miR-664-3p
